Gene list: Dyslexia
Species: Homo sapiens
Database: Harmonizome dataset DISEASES Text-mining Gene-Disease Association Evidence Scores 2025
Set type: disease
Association: gene-disease associations from automated text-mining of biomedical literature
Measurement: association by text-mining

Genes (442):
KIAA0319, DNAAF4, DCDC2, ROBO1, GCFC2, FOXP2, KIAA0319L, MRPL19, CNTNAP2, ATP2C2, DIP2A, CELF4, CMIP, ACOT13, TDP2, OSTF1, DOCK4, CEBPD, NRSN1, CCDC136, AUTS2, ZNF385D, TUBGCP5, DCDC2B, ROBO2,
ABCB10, CELF5, PLEKHB2, NIPA2, LRRTM1, NIPA1, DCDC2C, POLI, NRXN1, DCX, DRD4, PCNT, CELF3, NAGPA, CYFIP1, NFXL1, GRIN2B, CPZ, CEP63, CNTNAP5, PRMT2, DISC1, NRXN2, STIM1, TARDBP,
IMMP2L, NEGR1, GTF2I, FMR1, ZNF277, IGFBP2, MAPT, DIP2C, PLXNA2, PCSK6, BDNF, DIP2B, NKAIN3, RELN, GNPTG, ARFGEF2, MYO18B, COMT, SLIT3, SLIT1, TBR1, DYM, PCDH11X, FLNA, GRN,
SLC2A3, PVALB, RIPOR2, GNPTAB, SHANK3, SEMA6D, C9orf72, EVA1A, DRD2, TM4SF20, LSAMP, SLC6A3, NLGN4Y, NTM, OR6P1, NODAL, FOXP1, CNTN4, DHX8, S100B, ZNF804A, SRGAP2, SRGAP3, CXorf51A, OPCML,
OR52B2, APOE, DMAP1, NEUROD6, DBH, DGKI, NLGN4X, OR1E2, KLK4, KITLG, DNAAF2, STIM2, SRGAP1, GRIN2A, ORAI1, MC5R, ASPM, RFX1, RBFOX2, SRGAP2C, FLNC, DOCK3, CLASRP, DRD5, APP,
NEDD4L, OXT, MECP2, CYREN, SLC6A4, VEPH1, LRRC37A3, CACNA1C, SVOPL, CASQ1, DOCK1, ZNF280D, ELMO2, TKFC, LRRC37A, CYP19A1, CUX1, PAX6, RFX3, DOCK7, NLGN3, CNTNAP1, GABRB3, AFF1, NLGN1,
SFMBT1, CNTLN, FAM186B, FUS, SRPX2, DLX1, RTN4, FMR1NB, DCDC1, DHX37, OPHN1, GFOD1, PRSS3, ARHGEF6, MRPL2, DRD3, ALDH7A1, CTNND2, KANSL1, CHMP2B, GAD1, SLITRK2, AHI1, RFX4, C6orf62,
UNC5C, COL4A2, ZNF737, RFX2, SFPQ, CCPG1, DLG4, ALDH5A1, DNAH5, DCLK1, NOP9, CFC1B, RCAN3, CNTN6, RBFOX1, MCPH1, NCAN, BCLAF3, AVPR1A, MAF, DLX2, CDC42EP4, ATP10A, RABIF, HNMT,
MAOA, IQCJ, ZGRF1, VCP, SNRPN, MNS1, DOCK9, ESR2, CEP126, ASTN2, IGLON5, BAIAP2, CDC42, EMX1, PSEN1, CLSTN2, OR8J3, SNCA, KIF3A, NF1, ARHGAP32, SEMA3A, OR4S2, SARAF, ETV6,
ROBO3, DCLK2, OR5T2, LRTOMT, NDST4, ZNF615, UBE3A, OR4C6, DPP10, DNALI1, DAZAP1, GABRG3, NRCAM, ARHGEF3, CDH17, PCDH9, PRKD1, ELP4, DNAH8, CDH13, ERC1, SLIT2, FXR2, GLRA3, MAOB,
SEMA5A, ESR1, DRD1, HTATIP2, TUBB2B, SPRY1, TMEM186, SH2B1, ASCL1, DOCK5, CD200, ARHGEF9, DNAAF1, SYN1, ATP13A4, PSEN2, NTRK2, PCDHGC5, MIER1, SYNPR, MYO5B, SYNGAP1, CDKL5, CACNA1A, BCL11B,
TPRG1L, NLGN2, FXR1, DLX6, BCL11A, ARHGAP23, VPS53, NEFL, OR8I2, PRORP, SLF1, SLC17A7, CPT2, PAFAH1B1, HYDIN, GATAD2B, PCDHGA1, MOG, GABRB2, CEP19, HBS1L, DNAH11, TUBA1A, CDH8, FAM43A,
SHANK2, HTR1F, SLC6A2, RHOG, DRC3, PLXNA1, POU3F2, SEMA6A, PCDHB10, HHLA1, GAP43, IFT57, DOCK11, METTL9, AP4E1, FEZF2, SPATA4, PIH1D2, CSE1L, ORAI3, ADCY8, DOCK6, DSCAM, GALM, SETBP1,
HCLS1, PGPEP1, POU5F2, PTCHD1, ARHGEF10, ADCY3, MYH14, USH2A, GPLD1, POMC, UNC5D, BCHE, TCF12, GRIK1, CSMD1, CTNNB1, ARHGAP11B, P4HB, PCDHB1, TANC2, STIMATE, VCX3B, DTNBP1, INS, DNAAF3,
TTLL1, RHOA, NR2F1, ARL6IP5, NDE1, BBS4, TMEM132B, MPP2, BUD13, POU3F1, CNTNAP4, CNTN2, CGGBP1, MRS2, ANKS1B, MYH8, CTTN, GRIA1, OXTR, ACE, RBFOX3, NEUROG2, PCDHA1, WDR27, ATXN7L2,
PIGB, STUB1, SHH, DLGAP2, TAAR6, PRTG, ASIC2, SYNE1, TH, TAS2R20, NCKAP5L, PQBP1, NTNG2, CTXN3, GUCY1A2, DOCK2, NUDT16L1, FGF18, PIR, ARHGAP44, ITPA, LRRC37A2, OGT, EMX2, DNAH9,
BMERB1, PCDHB3, VCX3A, CDH18, CNTN5, CALML5, ZNF45, LHX6, TUBB2A, HTR1A, NDEL1, KIF21B, NTNG1, CARS2, LDLRAD4, ITK, PCDHA8, MTMR1, SLITRK4, PCDHGA3, AKT1, HTR2A, MKRN3, EXOC4, SNAP25,
GPHN, DAW1, SNTG2, TUBB, CTNNA3, SCN1A, DNAAF5, GABRA5, MAGEL2, CACNB2, PCDHAC1, DMXL1, OR11H2, CTNNA2, PCDHGB2, KALRN, NXT2
